Compound: PD206451
Species: Homo sapiens
Database: Probes & Drugs

Targets (5):
- KMT2A (lysine methyltransferase 2A): biochemical pActivity 4.6
- GAA (alpha glucosidase): biochemical pActivity 4.45
- ALDH1A1 (aldehyde dehydrogenase 1 family member A1): biochemical pActivity 4.5
- KDM4E (lysine demethylase 4E): biochemical pActivity 4.5
- GLA (galactosidase alpha): biochemical pActivity 4.45
